# phosphorylase kinase complex (GO:0005964)

Organism: Homo sapiens
Source: miEAA, GO Annotations indirect mature

microRNAs (74):
hsa-miR-4649-3p, hsa-let-7f-2-3p, hsa-miR-122-5p, hsa-miR-511-3p, hsa-miR-632, hsa-miR-4312, hsa-miR-98-5p, hsa-miR-6783-3p, hsa-miR-302c-5p, hsa-miR-3941, hsa-miR-424-5p, hsa-miR-1272, hsa-miR-15b-5p, hsa-miR-4284, hsa-miR-4789-5p, hsa-miR-503-5p, hsa-let-7f-1-3p, hsa-let-7b-5p, hsa-miR-4668-5p, hsa-miR-4735-5p, hsa-miR-1276, hsa-miR-769-3p, hsa-miR-646, hsa-miR-3613-3p, hsa-miR-98-3p,
hsa-miR-342-3p, hsa-miR-149-5p, hsa-miR-6882-3p, hsa-miR-127-5p, hsa-miR-4258, hsa-miR-204-3p, hsa-miR-25-3p, hsa-miR-1303, hsa-miR-3200-5p, hsa-miR-6716-5p, hsa-miR-5571-5p, hsa-miR-939-3p, hsa-miR-6852-5p, hsa-miR-4524b-5p, hsa-miR-7162-3p, hsa-miR-497-5p, hsa-miR-15a-5p, hsa-miR-615-3p, hsa-let-7a-3p, hsa-miR-329-3p, hsa-miR-4524a-5p, hsa-let-7e-5p, hsa-miR-100-3p, hsa-miR-32-3p, hsa-miR-1265,
hsa-miR-603, hsa-miR-6838-5p, hsa-miR-1228-3p, hsa-miR-195-5p, hsa-miR-4789-3p, hsa-miR-4646-5p, hsa-miR-6821-5p, hsa-let-7b-3p, hsa-miR-107, hsa-miR-8485, hsa-miR-4719, hsa-miR-421, hsa-miR-576-5p, hsa-miR-484, hsa-miR-16-5p, hsa-miR-1343-3p, hsa-miR-1185-1-3p, hsa-miR-103a-3p, hsa-miR-4311, hsa-miR-26b-5p, hsa-miR-138-5p, hsa-miR-6742-3p, hsa-miR-1185-2-3p, hsa-miR-362-3p
